# l3mbtl1

Organism: Homo sapiens
Source: Harmonizome dataset GeneRIF Biological Term Annotations
Set type: biological term
Association: gene-biological term associations from literature-supported statements describing functions of genes
Measurement: association by literature curation

l(3)mbt-like 1 (Drosophila). This gene represents a polycomb group gene. The encoded protein functions to regulate gene activity, likely via chromatin modification. The encoded protein may also be necessary for mitosis. Alternatively spliced transcript variants encoding different isoforms have been identified.[provided by RefSeq, Sep 2010] (NCBI Entrez Gene Database, 26013)

Genes (7):
- H4C16 (H4 histone 16)
- KMT5A (lysine methyltransferase 5A)
- L3MBTL1 (L3MBTL histone methyl-lysine binding protein 1)
- RB1 (RB transcriptional corepressor 1)
- SMYD2 (SET and MYND domain containing 2)
- TP53 (tumor protein p53)
- VCP (valosin containing protein)
